microRNA set: GO0052650 nadp retinol dehydrogenase activity
Species: Homo sapiens
Database: miEAA, miRWalk GO mature

microRNAs (13):
hsa-let-7b-5p, hsa-miR-106a-5p, hsa-miR-124-3p, hsa-miR-130b-3p, hsa-miR-183-5p, hsa-miR-196a-5p, hsa-miR-19b-3p, hsa-miR-21-5p, hsa-miR-335-5p, hsa-miR-34a-5p, hsa-miR-375-3p, hsa-miR-590-3p, hsa-miR-92a-3p
